microRNA set: HECTD3
Species: Homo sapiens
Database: miEAA, NPInter mature

microRNAs (30):
hsa-miR-202-3p hsa-miR-615-3p hsa-miR-3160-3p hsa-miR-1180-3p hsa-miR-4465 hsa-miR-3190-5p hsa-miR-136-3p hsa-miR-26a-2-3p hsa-miR-3144-3p hsa-miR-490-3p hsa-miR-26b-3p hsa-miR-25-3p hsa-miR-4313 hsa-miR-122-3p hsa-miR-642a-5p hsa-miR-1305 hsa-miR-92a-1-5p hsa-miR-218-1-3p hsa-miR-650 hsa-miR-562 hsa-miR-658 hsa-miR-1291 hsa-miR-1321 hsa-miR-891b hsa-miR-520d-3p
hsa-miR-4272 hsa-miR-7-2-3p hsa-miR-221-3p hsa-miR-335-3p hsa-miR-1297
